Organism: Gallus gallus
Source: Gene Ontology annotations
Aspect: biological process
Evidence codes: IEA electronic annotation

Genes annotated directly: involved in, IEA (4):
AVPR1B, MIF, PLA2G10, PLA2R1

GO term: positive regulation of arachidonate secretion
Any process that increases the rate, frequency, or extent of arachidonic acid secretion, the controlled release of arachidonic acid from a cell or a tissue.
Identifier: GO:0090238
Synonyms: positive regulation of arachidonic acid secretion
Parent terms: is a positive regulation of icosanoid secretion; is a regulation of arachidonate secretion
Regulates: positively regulates arachidonate secretion
